# Luminal Epithelial Cells

Organism: Homo sapiens
Source: Enrichr library PanglaoDB Augmented 2021
Set type: marker genes of a cell type
Resource: https://panglaodb.se/

Genes (140):
- AGR2 (anterior gradient 2, protein disulphide isomerase family member)
- AGR3 (anterior gradient 3, protein disulphide isomerase family member)
- ALDH3B2 (aldehyde dehydrogenase 3 family member B2)
- ANKRD30A (ankyrin repeat domain 30A)
- ANPEP (alanyl aminopeptidase, membrane)
- ANXA1 (annexin A1)
- AP1M2 (adaptor related protein complex 1 subunit mu 2)
- AQP3 (aquaporin 3 (Gill blood group))
- AQP5 (aquaporin 5)
- AR (androgen receptor)
- AREG (amphiregulin)
- ARHGEF16 (Rho guanine nucleotide exchange factor 16)
- ARHGEF5 (Rho guanine nucleotide exchange factor 5)
- ATP2C2 (ATPase secretory pathway Ca2+ transporting 2)
- ATP7B (ATPase copper transporting beta)
- B3GNT3 (UDP-GlcNAc:betaGal beta-1,3-N-acetylglucosaminyltransferase 3)
- BICDL2 (BICD family like cargo adaptor 2)
- BTC (betacellulin)
- BTG1 (BTG anti-proliferation factor 1)
- C11orf52 (chromosome 11 open reading frame 52)
- C19orf33 (chromosome 19 open reading frame 33)
- C1orf116 (chromosome 1 open reading frame 116)
- C1orf210 (chromosome 1 open reading frame 210)
- C6orf132 (chromosome 6 open reading frame 132)
- CAPN13 (calpain 13)
- CBLC (Cbl proto-oncogene C)
- CD74 (CD74 molecule)
- CD9 (CD9 molecule)
- CDC50B (cell division cycle 50 P4-ATPase accessory subunit B)
- CDH1 (cadherin 1)
- CEACAM6 (CEA cell adhesion molecule 6)
- CEBPD (CCAAT enhancer binding protein delta)
- CLDN1 (claudin 1)
- CLDN3 (claudin 3)
- CLDN4 (claudin 4)
- CLDN7 (claudin 7)
- CRB3 (crumbs cell polarity complex component 3)
- DDR1 (discoidin domain receptor tyrosine kinase 1)
- DSP (desmoplakin)
- EHF (ETS homologous factor)
- ELF3 (E74 like ETS transcription factor 3)
- EPCAM (epithelial cell adhesion molecule)
- EPN3 (epsin 3)
- EPS8L2 (EPS8 signaling adaptor L2)
- ERBB2 (erb-b2 receptor tyrosine kinase 2)
- ERBB3 (erb-b2 receptor tyrosine kinase 3)
- ESR1 (estrogen receptor 1)
- ESRP1 (epithelial splicing regulatory protein 1)
- ESRP2 (epithelial splicing regulatory protein 2)
- EVPL (envoplakin)
- FAM3D (FAM3 metabolism regulating signaling molecule D)
- FGFBP1 (fibroblast growth factor binding protein 1)
- FGFR2 (fibroblast growth factor receptor 2)
- FGFR4 (fibroblast growth factor receptor 4)
- FGG (fibrinogen gamma chain)
- FXYD3 (FXYD domain containing ion transport regulator 3)
- GJB3 (gap junction protein beta 3)
- GRB7 (growth factor receptor bound protein 7)
- GRHL2 (grainyhead like transcription factor 2)
- HIF1A (hypoxia inducible factor 1 subunit alpha)
- HMGA1 (high mobility group AT-hook 1)
- IL20RA (interleukin 20 receptor subunit alpha)
- IRF6 (interferon regulatory factor 6)
- ITGB4 (integrin subunit beta 4)
- ITGB6 (integrin subunit beta 6)
- KLF5 (KLF transcription factor 5)
- KLK3 (kallikrein related peptidase 3)
- KRT15 (keratin 15)
- KRT18 (keratin 18)
- KRT19 (keratin 19)
- KRT23 (keratin 23)
- KRT7 (keratin 7)
- KRT8 (keratin 8)
- LAD1 (ladinin 1)
- LAMB3 (laminin subunit beta 3)
- LAMC2 (laminin subunit gamma 2)
- LCN2 (lipocalin 2)
- LTF (lactotransferrin)
- MAL2 (mal, T cell differentiation protein 2)
- MISP (mitotic spindle positioning)
- MLPH (melanophilin)
- MPZL2 (myelin protein zero like 2)
- MST1R (macrophage stimulating 1 receptor)
- MUC1 (mucin 1, cell surface associated)
- MYO5B (myosin VB)
- NECTIN4 (nectin cell adhesion molecule 4)
- OVOL1 (ovo like transcriptional repressor 1)
- OVOL2 (ovo like zinc finger 2)
- PERP (p53 apoptosis effector related to PMP22)
- PGR (progesterone receptor)
- PIP (prolactin induced protein)
- PKP3 (plakophilin 3)
- PPL (periplakin)
- PROM1 (prominin 1)
- PRR15 (proline rich 15)
- PRR15L (proline rich 15 like)
- PRSS22 (serine protease 22)
- PRSS8 (serine protease 8)
- PTH1R (parathyroid hormone 1 receptor)
- RAB25 (RAB25, member RAS oncogene family)
- RBBP8NL (RBBP8 N-terminal like)
- RHOD (ras homolog family member D)
- RIPK4 (receptor interacting serine/threonine kinase 4)
- RUNX1 (RUNX family transcription factor 1)
- S100A14 (S100 calcium binding protein A14)
- SAA2 (serum amyloid A2)
- SACK1B (scaffolding CK1 anchoring protein B)
- SCNN1A (sodium channel epithelial 1 subunit alpha)
- SCNN1B (sodium channel epithelial 1 subunit beta)
- SDR16C5 (short chain dehydrogenase/reductase family 16C member 5)
- SERPINA1 (serpin family A member 1)
- SERPINB3 (serpin family B member 3)
- SERPINB4 (serpin family B member 4)
- SERPINB5 (serpin family B member 5)
- SFN (stratifin)
- SLC12A2 (solute carrier family 12 member 2)
- SLC44A3 (solute carrier family 44 member 3)
- SLC44A4 (solute carrier family 44 member 4)
- SLC6A14 (solute carrier family 6 member 14)
- SLPI (secretory leukocyte peptidase inhibitor)
- SOWAHB (sosondowah ankyrin repeat domain family member B)
- SPDEF (SAM pointed domain containing ETS transcription factor)
- ST14 (ST14 transmembrane serine protease matriptase)
- STC2 (stanniocalcin 2)
- SYT8 (synaptotagmin 8)
- SYTL2 (synaptotagmin like 2)
- TACSTD2 (tumor associated calcium signal transducer 2)
- TFF3 (trefoil factor 3)
- TMC4 (transmembrane channel like 4)
- TMEM125 (transmembrane protein 125)
- TMEM184A (transmembrane protein 184A)
- TMEM61 (transmembrane protein 61)
- TMPRSS2 (transmembrane serine protease 2)
- TNFSF10 (TNF superfamily member 10)
- TRIM29 (tripartite motif containing 29)
- TSPAN1 (tetraspanin 1)
- UGT1A6 (UDP glucuronosyltransferase family 1 member A6)
- UXT (ubiquitously expressed prefoldin like chaperone)
- WFDC2 (WAP four-disulfide core domain 2)
- WNT5A (Wnt family member 5A)
